microRNA set: Coronavirus Infections
Species: Homo sapiens
Database: miEAA, HMDD precursor

microRNAs (1):
hsa-mir-146a
